GO0006464 cellular protein modification process
Mus musculus, miEAA, miRWalk GO mature

microRNAs (18):
mmu-miR-125b-5p, mmu-miR-149-5p, mmu-miR-15a-5p, mmu-miR-181a-5p, mmu-miR-19b-3p, mmu-miR-223-3p, mmu-miR-24-3p, mmu-miR-25-3p, mmu-miR-26a-5p, mmu-miR-301b-3p, mmu-miR-30e-5p, mmu-miR-324-3p, mmu-miR-340-5p, mmu-miR-362-5p, mmu-miR-425-5p, mmu-miR-541-5p, mmu-miR-7b-5p, mmu-miR-9-5p
